Organism: Homo sapiens
Source: ChEA3 tissue library, lung
Content: genes co-expressed with the factor in samples of this tissue

Co-expressed genes (300):
FAR2P2, KRTAP12-3, BTF3P12, NECAP1P2, RP11-154D6.2, HNRNPA1P34, YWHAQP6, RP13-93L13.2, CYP2C44, GSC2, RP11-1174L13.2, RP6-166C19.14, APOOL, ZBTB8OSP1, RP11-325O24.1, GOLGA5P1, NDUFB4P10, RP11-444B24.2, RP11-296O14.2, RP11-217O12.1, RP6-166C19.12, RP6-166C19.13, RP6-166C19.15, RP6-166C19.19, RP6-166C19.21,
SPATA4, GPM6A, RP6-166C19.16, RP11-553D4.2, SENP7, LCMT2, BTN3A2, RP11-325O24.2, RP11-169K17.2, CTC-457E21.5, RP3-472M2.2, RP11-331H13.1, IGLCOR22-2, VN1R88P, RP11-160C18.4, CASKP1, AWAT1, HMGB3P4, MLLT3, RP11-417N10.3, RP4-560B9.4, VDAC2P2, RP11-671E7.1, KLF2P4, CAP2P1,
RP5-967N21.7, HNRNPA1P24, ACTR3BP4, CTD-2017C7.3, TRBV6-9, CICP3, RPL34P22, SLC17A4, OR52T1P, ARRDC5, SERBP1P3, RPS7P15, RP11-775J23.2, OR52K1, TCF3P1, YBX1P4, CTC-352P4.1, COX5BP7, FCRL3, RP4-669P10.19, KLRG1, TRAF3IP3, TRBVB, GZMK, KRT72,
CH17-78J1.1, HIGD1AP17, OR52Q1P, RP11-479F13.1, RP11-231N9.1, OR3A1, RP11-507K13.6, CD3D, TAS2R60, RP11-477E3.2, RPL35AP15, RP11-506B6.5, XXBAC-B476C20.10, AC017035.2, GPR174, RPL31P33, SLFN12L, TRAV11, TRBV5-8, LSM3P4, RP11-673D15.9, TPT1P12, RP5-854E16.2, AC171558.2, GML,
AC018738.2, KLF12, IKZF3, RP11-277I20.3, RP11-74K11.1, RPL12P26, EEF1A1P32, CTB-95B16.1, RP11-511H9.3, RP11-810D13.1, TAF13P2, GVINP1, ARHGAP15, RP11-726G23.10, KRTAP13-2, RPS3P2, CD3G, RASGEF1B, CTD-2049O17.1, RP11-759F5.1, RPS5P2, RP1-319M7.2, RP11-1007J8.1, IGLC5, RP11-294C11.1,
HCST, HNRNPA1P57, KNOP1P2, ZAP70, GIMAP1-GIMAP5, CD8B, RPL11P5, KLRK1, FAM231B, RP11-83A24.1, RP11-493L12.6, PTPRCAP, OXNAD1, SAMD3, KRT18P57, RPL17P19, TRBV5-4, RPL29P28, SLAMF7, CLEC2D, PSTPIP1, FCRL6, RP11-4K3__A.3, APOBEC3D, CCL4,
KLRC4-KLRK1, RP11-296P7.4, KRT17P8, RP11-640B6.1, GIMAP5, STAT4, NKX3-1, RP11-483K5.2, TRAF5, ANKRD44, ARHGAP9, KLRC4, ADGRG5, OR5M7P, RP11-693N9.2, GZMA, MTND6P7, CTB-60E11.12, CD2, STK17B, MTCO2P11, PTGDR, RP4-633H17.2, C16orf54, CD8A,
OR8V1P, CES5A, AC006499.3, GIMAP7, RP11-795A2.2, CCR5, RPA2P1, NSRP1P1, KB-1090H4.2, RP11-445J14.1, RP11-428G5.1, ATXN7, APOBEC3G, DENND2D, AC254944.1, RPL21P123, GZMM, GIMAP4, RPL15P1, VPS26BP1, E2F3P1, CD27, RPL12P34, NDUFS5P5, RNF125,
CD200R1, SH2D1A, RP11-460I13.6, AC013264.1, DNAJC19P6, RP11-422P24.9, GAB3, SIT1, RP11-476I15.5, ASB2, AC004158.1, OR8B2, MTND5P14, AOAH, WNT1, RP11-548K12.13, GIMAP1, SALL1P1, IGHV1OR15-1, RP11-294C11.4, FAM120B, GZMH, CD8B2, TRGV11, NLRC5,
ABCD2, TRAV14DV4, HPRT1P2, RP4-799P18.5, WIPF3, BANF1P4, BCL11B, CD48, FASLG, MTCYBP32, ARL4AP1, TTC24, TRBC2, IFITM1, RP11-116B19.2, TBC1D10C, AC144838.3, IL5, CORO1A, RP11-344N17.12, ITGA4, GIMAP2, PPP1R14BP5, RP11-354B3.1, ABCB10P4,
RPL23AP28, RPS6P22, TMEM229B, PATL2, KLRD1, MTND5P26, CTD-2533K21.3, PTPRC, IFNG, RP11-666O2.4, RPL23P11, PTPN22, RP1-223D17.1, RESF1, TRBV6-6, RPL5P32, MIXL1, IGHEP2, NKG7, TRAV12-2, RP11-813P10.1, SLC35G6, TRAV10, DDX10P1, OR12D1,
MTRNR2L3, TRAT1, CTD-2537L20.1, NIFKP1, SP140, PTTG1P1, ACTL7A, ZNF705B, RASAL3, MYADML, RPL5P13, PYHIN1, SEPTIN1, TTC16, TNIP3, PRKACB, RP11-23J18.1, RP11-705C15.2, TRBC1, TRBV6-1, NPRL2, RP11-356O24.1, KCTD7, FCMR, LIME1

Transcription factor: HIF3A (hypoxia inducible factor 3 subunit alpha)
